Compound: MU135
Species: Homo sapiens
Database: Probes & Drugs

Targets (8):
- CLK1 (CDC like kinase 1): biochemical pActivity 6.02
- CLK2 (CDC like kinase 2): biochemical pActivity 5.3
- CLK3 (CDC like kinase 3): biochemical pActivity 4.37
- CLK4 (CDC like kinase 4): biochemical pActivity 5.08
- DYRK1A (dual specificity tyrosine phosphorylation regulated kinase 1A): biochemical pActivity 4.37
- HIPK1 (homeodomain interacting protein kinase 1): biochemical pActivity 6.61
- HIPK2 (homeodomain interacting protein kinase 2): biochemical pActivity 6.92
- HIPK3 (homeodomain interacting protein kinase 3): biochemical pActivity 6.32
